# Transcriptional misregulation in cancer

Organism: Mus musculus
Source: Enrichr library KEGG 2019 Mouse
Set type: genes taking part in a curated pathway
Resource: https://www.kegg.jp/

Genes (183):
Aff1, Arnt2, Aspscr1, Atf1, Atm, Baiap3, Bak1, Bax, Bcl11b, Bcl2a1a, Bcl2a1b, Bcl2a1c, Bcl2a1d, Bcl2l1, Bcl6, Birc3, Bmi1, Bmp2k, Ccna1, Ccnd2, Ccnt1, Ccnt2, Cd14, Cd40, Cd86,
Cdk14, Cdk9, Cdkn1a, Cdkn1b, Cdkn2c, Cebpa, Cebpb, Cebpe, Csf1r, Csf2, Ddb2, Ddit3, Ddx5, Defa3, Dot1l, Dusp6, Elane, Elk4, Erg, Etv1, Etv4, Etv5, Etv6, Ewsr1, Eya1,
Fcgr1, Fev, Fli1, Flt1, Flt3, Foxo1, Fus, Fut8, Gadd45a, Gadd45b, Gadd45g, Gria3, Gzmb, H3c1, H3c10, H3c11, H3c13, H3c14, H3c15, H3c2, H3c3, H3c4, H3c6, H3c7, H3c8,
H3f3a, H3f3b, H3f3c, H3f4, H3f5, Hdac1, Hdac2, Hhex, Hmga2, Hoxa10, Hoxa11, Hoxa9, Hpgd, Id2, Igf1, Igf1r, Igfbp3, Il1r2, Il2rb, Il3, Il6, Itgam, Itgb7, Jmjd1c, Jup,
Kdm6a, Klf3, Kmt2a, Ldb1, Lmo2, LOC641025, Lyl1, Maf, Max, Mdm2, Mef2c, Meis1, Men1, Met, Mitf, Mlf1, Mllt1, Mllt3, Mmp3, Mmp9, Mpo, Mycn, Ncor1, Nfkb1, Nfkbiz,
Ngfr, Myc, Nr4a3, Nsd2, Ntrk1, Nupr1, Pax3, Pax5, Pax7, Pax8, Pbx1, Pbx3, Pdgfa, Per2, Plat, Plau, Pml, Pparg, Prcc, Prom1, Ptcra, Ptk2, Rara, Rel, Rela,
Runx1, Runx1t1, Runx2, Rxra, Rxrb, Rxrg, Sin3a, Six1, Six4, Slc45a3, Smad1, Sp1, Spi1, Spint1, Ss18, Supt3, Taf15, Tcf3, Polk, Tfe3, Tgfbr2, Tlx1, Tlx3, Tmprss2, Traf1,
Trp53, Tspan7, Uty, Wnt16, Wt1, Zbtb16, Zbtb17, Zeb1
